Organism: Rattus norvegicus
Source: TISSUES (Jensen lab), knowledge channel; confidence from 1 to 5
Aspect: BrendaTissueOBO

Genes annotated directly (1):
- Isl1 (ISL LIM homeobox 1): confidence 4, UniProtKB-RC

Term: keratinocyte
Skin cell, of the keratinized layer of epidermis: its characteristic intermediate filament protein is cytokeratin. A cell of the stratum spinosum of the epidermis.
Identifier: BTO:0000667
Parent terms: is a epidermal cell; part of stratum spinosum
